Organism: Homo sapiens
Source: DisGeNET, all sources
Class: Pathologic Function

Score 0.3 or more (63):
CCL2, HLA-B, HLA-DQA1, HLA-DQB1, IL1B, IL1R1, IL13, ABCF1, ALB, CASP1, CD40LG, CCR1, CCR6, CYP1A1, DSG1, CXCR3, CXCL1, HLA-DRB1, HLA-DRB4, HLA-DRB5, HP, IFNG, IL2RB, IL4, IL5RA,
IL6, IL6ST, CXCR2, IL16, IL17A, IL18, ITGB2, KNG1, CXCL9, MTHFR, MYLK, PF4, PPBP, MAP2K6, CCL3, CCL4, CCL7, CCL8, CCL11, CCL17, CCL19, CCL20, CCL24, CXCL5, CX3CL1,
SELP, SPP1, TAC1, TGFB1, TNF, TNFRSF1A, TNFRSF1B, IL1R2, CCR9, CD274, CLEC4A, COMMD1, CCR2

Score 0.1 to 0.3 (134):
ABO AQP2 RERE ATP6V1G2 RUNX1 RUNX3 KYAT1 CD247 DIAPH1 ERBB3 FCER1G FOXO1 FLG FOSL2 LRRC32 GLB1 HLA-A HLA-DPA1 HLA-DPB1 HLA-DRA HSPD1 IL2 IL2RA IL6R IL7R
INPP5D ITGB8 ITPKB ITPR3 JAK2 LPP SMAD3 MANBA NCF4 NFATC2 NFKBIL1 PBX2 PEX14 PLCL1 PSMA6 PSMD3 PTPRK PVT1 RAD51B RASA2 RORA ATXN2 SLC15A2 STAT5B STAT6
TLR1 TNFAIP3 ZNF217 EVI5 DDX39B STAM CDK2AP1 TNFRSF11A IL18RAP IL36R IL18R1 IQGAP1 IL33R ATG5 DCAF1 ACTR1A TLR6 TSBP1 KIF3A IKZF3 ZNF652 ZNF365 CLEC16A TTC33 TNFAIP8
MOB4 IPCEF1 PHF19 HDAC7 SUFU RTEL1 GSAP OTULINL PIGX GSDMB BTNL2 EMSY ARID1B BACH2 ANAPC1 BOLL SLC68A1 NDFIP1 TLR10 BLTP1 TSLP TPD52L3 IL33 FAM114A1 ORMDL3
ZPBP2 RFTN2 ADAD1 WDR36 SIK1 EXD1 JAZF1 TTC6 CCDST LINC00299 LINC02579 DUBR NRROS SLC9A4 CARINH MIR4435-2HG D2HGDH DHFRP2 SPATA31F3 SDR42E1P5 FGFR3P1 LRRC3C STX18-AS1 MICA HSPE1-MOB4
ATP6V1G2-DDX39B RTEL1-TNFRSF6B TH2LCRR LINC01149 TSBP1-AS1 MIR6891 SOCAR LINC02121 NCF4-AS1

Disease: Allergic Reaction
UMLS: C1527304
